# THRA (thyroid hormone receptor alpha)

Organism: Homo sapiens
Source: ChEA3 tissue library, heart
Content: genes co-expressed with the factor in samples of this tissue

Co-expressed genes (300):
EEF1A2, ARHGEF10L, RASSF4, CRAT, CLUH, DELE1, C3orf18, SLC25A11, PDK2, MIGA2, ACO2, IVD, PROB1, FBXW4, SDHA, USF2, MEF2D, TFEB, GYPC, TOM1, EEFSEC, PTGES2, ZER1, DMAC2, NDUFS8,
CYC1, ACTR1B, NDUFS2, MRPL38, ROGDI, ST3GAL3, TLE5, SIRT3, SLC27A1, VEGFB, MTFR1L, JPH2, RILP, IDH3G, PTP4A3, FBXW5, SPG7, CASKIN2, SGCA, LRRC20, PLPP7, HACL2, MRPS18B, IDH2, TNIP1,
CRY2, ACOT2, ZNF768, CPT1B, GYS1, DUSP22, SLC25A42, CAND2, RSAD1, ULK3, BSG, ACSS2, NDUFB10, MAF1, MARCHF2, HDAC11, URGCP, TMEM109, PRKACA, ECHS1, PANK4, ACADS, ECSIT, ABR, NDUFA10,
RILPL1, PHF2, IQSEC1, MDH2, HSPB7, TOMM40L, EIF3K, DLST, UBL4A, EPN2, SLC25A4, COX4I1, ARAF, KLHL30, POMGNT2, ARHGAP27, NDUFB9, ZNF865, FOXO4, BCAT2, GNG7, BCKDHA, C6orf136, TAFAZZIN, SNAPIN,
NDUFB8, SLC6A8, DCXR, TSPAN9, NDUFB11, KCNH2, NECAB3, ZNF853, COQ6, MOAP1, TMEM127, GOT1, FXYD1, CH507-9B2.3, ECH1, CKM, CRIP2, ANKRD9, IL11RA, MACROD1, TLE2, LYNX1, FAM3A, PPP1R12C, SRPK3,
ZSCAN18, PPIF, TNNC1, PEBP1, SELENOW, PDHA1, NFE2L1, OGDH, NDUFB7, R3HCC1, PACSIN3, FXR2, MCRS1, SLC12A7, AMIGO1, ANAPC16, GUCD1, THAP4, SIRT2, TMEM201, CMC4, COX10, DMPK, ENTPD6, FAM50B,
DENND4B, RDH13, TMEM205, PGM5, ZNF358, PXMP2, ETFB, SPSB3, AKAP1, MRPL16, NDUFA8, CTDSP1, ACAD8, BCS1L, CUEDC1, MRPL34, CBX7, INPP5J, PRADC1, DNAJA3, WFS1, TRIM54, UBE2D4, SYNDIG1, IPO13,
LDHD, ARMH3, PPP2R3B, TPPP, ACSS1, USP2, B4GAT1, PYGB, SLC4A3, PNPLA2, MUL1, SUCLG1, PPP1R13L, BCL7B, FN3K, JUP, HAX1, PMPCA, MED9, UCKL1, ADSS1, NDUFA13, MRPL41, SNTA1, FASTK,
LIMS2, PPP1R3F, HADHA, ATP5PO, ALAS1, LDB3, RGL2, FABP3, ADCY5, ACOT8, MINDY1, FCSK, GORASP1, INTS11, SDHB, TMEM120A, REPIN1, CES2, PARVB, PACS2, PRPF40B, A4GALT, NAXE, NDUFA11, RPP25L,
HSF1, ACAD9, NDUFAF3, NDUFV1, NFS1, SERPINB6, MFN2, RPL3L, DOK7, ERCC1, MYL3, NDUFC1, PACSIN2, TTYH2, SRL, FITM1, TEF, ATP5F1D, EPS15L1, BCKDK, EIF2B5, CHKB-CPT1B, TCAP, FLOT1, ATP5MC1,
ASB10, DPP7, TMEM143, SFXN4, CIAO3, NDUFS3, ATP5MC2, CLTB, TACO1, LIN7B, RAB11B, ZBTB47, TUFM, MRPL15, GOT2, HIGD2A, TRAK1, SEMA6C, C1orf115, CTSH, DYNLL2, HSPA12B, ATPAF1, ADPRHL1, HINT2,
THEM6, ITPK1, COX5A, ABHD14A, SDR39U1, SPRYD3, VAMP2, CHCHD10, ARHGEF37, HABP4, LGALS3BP, ATG4D, DCAF8, CKMT2, COQ8A, HHATL, CYTH1, ST3GAL4, PREB, PCCB, RNF208, GTPBP6, GSN, BDH1, MLX
